Organism: Homo sapiens
Source: Enrichr library Orphanet Augmented 2021
Set type: genes associated with a disease
Resource: http://www.orphadata.org/

Genes (101):
- AARS1 (alanyl-tRNA synthetase 1)
- ACLY (ATP citrate lyase)
- ACOT7 (acyl-CoA thioesterase 7)
- AHCY (adenosylhomocysteinase)
- ALDH18A1 (aldehyde dehydrogenase 18 family member A1)
- ANLN (anillin, actin binding protein)
- ASNS (asparagine synthetase (glutamine-hydrolyzing))
- B4GALT2 (beta-1,4-galactosyltransferase 2)
- C1QBP (complement C1q binding protein)
- CCNB1 (cyclin B1)
- CCT2 (chaperonin containing TCP1 subunit 2)
- CCT3 (chaperonin containing TCP1 subunit 3)
- CCT4 (chaperonin containing TCP1 subunit 4)
- CCT5 (chaperonin containing TCP1 subunit 5)
- CCT6A (chaperonin containing TCP1 subunit 6A)
- CCT7 (chaperonin containing TCP1 subunit 7)
- CDC20 (cell division cycle 20)
- CDC25A (cell division cycle 25A)
- CDC6 (cell division cycle 6)
- CDCA5 (cell division cycle associated 5)
- CHAC1 (ChaC glutathione specific gamma-glutamylcyclotransferase 1)
- CSE1L (chromosome segregation 1 like)
- CTPS1 (CTP synthase 1)
- DCUN1D5 (defective in cullin neddylation 1 domain containing 5)
- DHCR24 (24-dehydrocholesterol reductase)
- DHCR7 (7-dehydrocholesterol reductase)
- DLL3 (delta like canonical Notch ligand 3)
- DSCC1 (DNA replication and sister chromatid cohesion 1)
- EBNA1BP2 (EBNA1 binding protein 2)
- ENO1 (enolase 1)
- EPRS1 (glutamyl-prolyl-tRNA synthetase 1)
- EXTL2 (exostosin like glycosyltransferase 2)
- FARSB (phenylalanyl-tRNA synthetase subunit beta)
- GARS1 (glycyl-tRNA synthetase 1)
- GART (phosphoribosylglycinamide formyltransferase, phosphoribosylglycinamide synthetase, phosphoribosylaminoimidazole synthetase)
- GCSH (glycine cleavage system protein H)
- GGH (gamma-glutamyl hydrolase)
- GLO1 (glyoxalase I)
- GMNN (geminin DNA replication inhibitor)
- HACD3 (3-hydroxyacyl-CoA dehydratase 3)
- HSP90AB1 (heat shock protein 90 alpha family class B member 1)
- HSPA9 (heat shock protein family A (Hsp70) member 9)
- HSPD1 (heat shock protein family D (Hsp60) member 1)
- IARS1 (isoleucyl-tRNA synthetase 1)
- IPO5 (importin 5)
- KDM4D (lysine demethylase 4D)
- KPNA2 (karyopherin subunit alpha 2)
- MEX3A (mex-3 RNA binding family member A)
- MTHFD1L (methylenetetrahydrofolate dehydrogenase (NADP+ dependent) 1 like)
- NME1 (NME/NM23 nucleoside diphosphate kinase 1)
- NOLC1 (nucleolar and coiled-body phosphoprotein 1)
- NPM1 (nucleophosmin 1)
- OLA1 (Obg like ATPase 1)
- PAICS (phosphoribosylaminoimidazole carboxylase and phosphoribosylaminoimidazolesuccinocarboxamide synthase)
- PBK (PDZ binding kinase)
- PHGDH (phosphoglycerate dehydrogenase)
- PIMREG (PICALM interacting mitotic regulator)
- POGLUT2 (protein O-glucosyltransferase 2)
- PPAT (phosphoribosyl pyrophosphate amidotransferase)
- PPIA (peptidylprolyl isomerase A)
- PPIL1 (peptidylprolyl isomerase like 1)
- PRMT5 (protein arginine methyltransferase 5)
- PSAT1 (phosphoserine aminotransferase 1)
- PSMB5 (proteasome 20S subunit beta 5)
- PSMD14 (proteasome 26S subunit, non-ATPase 14)
- PSPH (phosphoserine phosphatase)
- PYCR1 (pyrroline-5-carboxylate reductase 1)
- RAC3 (Rac family small GTPase 3)
- RAD54B (RAD54 homolog B)
- RAN (RAN, member RAS oncogene family)
- RANBP1 (RAN binding protein 1)
- SAE1 (SUMO1 activating enzyme subunit 1)
- SCD (stearoyl-CoA desaturase)
- SHMT2 (serine hydroxymethyltransferase 2)
- SLC16A1 (solute carrier family 16 member 1)
- SLC39A14 (solute carrier family 39 member 14)
- SPDL1 (spindle apparatus coiled-coil protein 1)
- SQLE (squalene epoxidase)
- SSRP1 (structure specific recognition protein 1)
- STIP1 (stress induced phosphoprotein 1)
- STMN1 (stathmin 1)
- STRAP (serine/threonine kinase receptor associated protein)
- TARS1 (threonyl-tRNA synthetase 1)
- TCP1 (t-complex 1)
- TEDC2 (tubulin epsilon and delta complex 2)
- TLCD3A (TLC domain containing 3A)
- TMEM177 (transmembrane protein 177)
- TMEM97 (transmembrane protein 97)
- TSR1 (TSR1 ribosome maturation factor)
- TUBA1B (tubulin alpha 1b)
- TUBB (tubulin beta class I)
- TUBG1 (tubulin gamma 1)
- TYMS (thymidylate synthetase)
- UBE2T (ubiquitin conjugating enzyme E2 T)
- UCK2 (uridine-cytidine kinase 2)
- UNG (uracil DNA glycosylase)
- WASF1 (WASP family member 1)
- XPOT (exportin for tRNA)
- YARS1 (tyrosyl-tRNA synthetase 1)
- YWHAE (tyrosine 3-monooxygenase/tryptophan 5-monooxygenase activation protein epsilon)
- YWHAQ (tyrosine 3-monooxygenase/tryptophan 5-monooxygenase activation protein theta)

Gene list: Phosphoserine aminotransferase deficiency, infantile/juvenile form ORPHA:284417
